Gene list: Slender finger
Species: Homo sapiens
Database: Enrichr library DisGeNET
Set type: genes associated with a disease
Resource: https://www.disgenet.org

Genes (11):
ATRX, COL12A1, COL6A1, COL6A2, COL6A3, EFTUD2, KANSL1, LFNG, SLC9A6, WDR73, ZNF592
